Organism: Mus musculus
Source: miEAA, miRWalk GO mature

microRNAs (16):
mmu-miR-30e-5p, mmu-miR-26a-5p, mmu-miR-34c-5p, mmu-miR-210-3p, mmu-miR-29b-3p, mmu-miR-497a-5p, mmu-miR-340-5p, mmu-miR-181a-5p, mmu-miR-503-5p, mmu-miR-15a-5p, mmu-miR-34a-5p, mmu-miR-125b-5p, mmu-miR-449a-5p, mmu-miR-16-5p, mmu-miR-195a-5p, mmu-miR-181a-1-3p

microRNA set: GO0046930 pore complex
